Organism: Mus musculus
Source: Rat Genome Database disease ontology annotations
Further genes annotated only to more specific terms: 5491
Evidence codes: EXP inferred from experiment; IMP mutant phenotype; ISO sequence orthology

Genes annotated directly (77):
- Prdx1 (peroxiredoxin 1): ISO from CTD PMID:15986332
- Cxcl2 (C-X-C motif chemokine ligand 2): ISO from CTD PMID:21509778
- Egfr (epidermal growth factor receptor): ISO from CTD PMID:21298351
- Trmt11 (tRNA methyltransferase 11): ISO from CTD PMID:30705370
- Mir21a (microRNA 21a): ISO from CTD PMID:21248297
- Abcb1a (ATP-binding cassette, sub-family B member 1A): ISO from CTD PMID:21332314
- Ccnh (cyclin H): ISO from CTD PMID:30705370
- Map3k3 (mitogen-activated protein kinase kinase kinase 3): ISO from CTD PMID:17068819
- Slc30a7 (solute carrier family 30 (zinc transporter), member 7): ISO from CTD PMID:17068819
- Mir145a (microRNA 145a): ISO from CTD PMID:21248297
- Sod2 (superoxide dismutase 2, mitochondrial): ISO from CTD PMID:11053990
- Gng7 (guanine nucleotide binding protein (G protein), gamma 7): ISO from CTD PMID:18219292
- Adh7 (alcohol dehydrogenase 7 (class IV), mu or sigma polypeptide): ISO from CTD PMID:18500343
- Ptgs2 (prostaglandin-endoperoxide synthase 2): ISO from CTD PMID:11059772 | susceptibility, ISO PMID:16083713
- Tpm1 (tropomyosin 1, alpha): ISO from CTD PMID:15986332
- Gstt1 (glutathione S-transferase, theta 1): susceptibility, ISO PMID:15526353
- Aldh2 (aldehyde dehydrogenase 2, mitochondrial): ISO from CTD PMID:8850269
- Cdkn1a (cyclin dependent kinase inhibitor 1A): disease progression, ISO PMID:11903577
- Prdx2 (peroxiredoxin 2): ISO from CTD PMID:15986332
- Nos2 (nitric oxide synthase 2, inducible): ISO from CTD PMID:15264214
- Bbc3 (BCL2 binding component 3): ISO from CTD PMID:16481741
- Cyp19a1 (cytochrome P450, family 19, subfamily a, polypeptide 1): ISO from CTD PMID:21472143
- Abl1 (Abl proto-oncogene 1, non-receptor tyrosine kinase): ISO from CTD PMID:21472143
- Actb (actin, beta): ISO from CTD PMID:15986332
- Runx3 (runt related transcription factor 3): ISO from CTD PMID:18058463
- Csf3 (colony stimulating factor 3 (granulocyte)): ISO from CTD PMID:7692001
- Lgals3 (lectin, galactose binding, soluble 3): ISO from CTD PMID:17634542
- Snai2 (snail family zinc finger 2): ISO from CTD PMID:17068819
- Ccnd1 (cyclin D1): ISO from CTD PMID:12235107
- Bax (BCL2-associated X protein): ISO from CTD PMID:17634542
- Aqp3 (aquaporin 3): ISO from CTD PMID:21401805
- Wif1 (Wnt inhibitory factor 1): ISO from CTD PMID:17384664
- Tgfbr2 (transforming growth factor, beta receptor II): ISO from CTD PMID:10789724
- Eno1 (enolase 1, alpha non-neuron): ISO from CTD PMID:15986332
- Sfn (stratifin): ISO from CTD PMID:15986332
- Ghrl (ghrelin): ISO from CTD PMID:21472143
- Trp53 (transformation related protein 53): EXP from CTD PMID:12706858; IMP PMID:16778087; ISO from CTD PMID:17634542; 1 more
- Mir98 (microRNA 98): ISO from CTD PMID:27270317
- Bcl2 (B cell leukemia/lymphoma 2): ISO from CTD PMID:21472143
- Fgfr2 (fibroblast growth factor receptor 2): ISO from CTD PMID:39919334
- Tgm2 (transglutaminase 2, C polypeptide): ISO from CTD PMID:17068819
- Tpm4 (tropomyosin 4): ISO from CTD PMID:15986332
- Nos3 (nitric oxide synthase 3, endothelial cell): ISO from CTD PMID:21472143
- Serpinb3d (serine (or cysteine) peptidase inhibitor, clade B (ovalbumin), member 3D): ISO from CTD PMID:15986332
- Phb1 (prohibitin 1): ISO from CTD PMID:15986332
- Xrcc3 (X-ray repair complementing 3): ISO from CTD PMID:21347786
- Mlh3 (mutL homolog 3): ISO from CTD PMID:16981255
- Nr1i2 (nuclear receptor subfamily 1, group I, member 2): ISO from CTD PMID:21977915
- Uchl1 (ubiquitin carboxy-terminal hydrolase L1): ISO from CTD PMID:15930319
- Bsg (basigin): ISO from CTD PMID:36574092
- Tnfrsf10b (tumor necrosis factor receptor superfamily, member 10b): ISO from CTD PMID:21472143
- Mmp14 (matrix metallopeptidase 14 (membrane-inserted)): ISO from CTD PMID:21472143
- Myc (Myc proto-oncogene, bHLH transcription factor): treatment, ISO PMID:22844359
- Smyd2 (SET and MYND domain containing 2): ISO from CTD PMID:25825497
- Sst (somatostatin): ISO from CTD PMID:17999418
- Casp8 (caspase 8): ISO from CTD PMID:17450141
- Gapdh (glyceraldehyde-3-phosphate dehydrogenase): ISO from CTD PMID:15986332
- Ptgs1 (prostaglandin-endoperoxide synthase 1): ISO from CTD PMID:12189197
- Mir200c (microRNA 200c): ISO from CTD PMID:21248297
- Macir (macrophage immunometabolism regulator): ISO from CTD PMID:30705370
- Kdr (kinase insert domain protein receptor): ISO from CTD PMID:21472143
- Alox15 (arachidonate 15-lipoxygenase): ISO from CTD PMID:11406566
- Grik2 (glutamate receptor, ionotropic, kainate 2 (beta 2)): ISO from CTD PMID:30705370
- Cdkn2a (cyclin dependent kinase inhibitor 2A): ISO PMID:10969811; ISO from CTD PMID:18410530
- Akap13 (A kinase anchor protein 13): ISO from CTD PMID:17068819
- Fasl (Fas ligand): ISO PMID:9605741
- Tufm (Tu translation elongation factor, mitochondrial): ISO from CTD PMID:15986332
- Cryab (crystallin, alpha B): ISO from CTD PMID:15986332
- Xiap (X-linked inhibitor of apoptosis): ISO from CTD PMID:17611394
- Cdh13 (cadherin 13): ISO from CTD PMID:18729198
- Rprm (reprimo, TP53 dependent G2 arrest mediator candidate): ISO from CTD PMID:17121882
- Cyp26a1 (cytochrome P450, family 26, subfamily a, polypeptide 1): ISO from CTD PMID:18059332
- Bcl2a1b (B cell leukemia/lymphoma 2 related protein A1b): ISO from CTD PMID:17634542
- Fas (Fas cell surface death receptor): ISO PMID:9605741
- Met (met proto-oncogene, receptor tyrosine kinase): ISO from CTD PMID:22042947
- Erbb2 (erb-b2 receptor tyrosine kinase 2): ISO from CTD PMID:22042947
- Marchf8 (membrane associated ring-CH-type finger 8): ISO from CTD PMID:17068819

Genes annotated directly: ISO from CTD (4):
Dcc, Lzts1, Rnf6, Wwox

Disease: Esophageal Neoplasms
Tumors or cancer of the ESOPHAGUS.
Identifier: DOID:9000117
Synonyms: Esophageal Neoplasm; Esophagus Neoplasm; Esophagus Neoplasms
Parent terms: is a esophageal disease; is a Head and Neck Neoplasms; is a Gastrointestinal Neoplasms
Child terms with annotated genes: esophagus adenocarcinoma (53); esophageal cancer (5535)
